GOBP_ENDOCYTOSIS_INVOLVED_IN_VIRAL_ENTRY_INTO_HOST_CELL
Mus musculus, MSigDB 2026.2.Mm, GO biological process

endocytosis involved in viral entry into host cell

Exact source: GO:0075509

Members (16):
AU040320, BC051665, Cav1, Cav2, Cts3, Cts8, Ctsj, Ctsm, Eps15, Ift80, Jpt2, Pikfyve, Rnasek, Siglec1, Tpcn1, Tpcn2
